GO term: proton-transporting two-sector ATPase complex, catalytic domain
Species: Rattus norvegicus
Database: Gene Ontology annotations
Description: A protein complex that forms part of a proton-transporting two-sector ATPase complex and catalyzes ATP hydrolysis or synthesis. The catalytic domain (F1, V1, or A1) comprises a hexameric catalytic core and a central stalk, and is peripherally associated with the membrane when the two-sector ATPase is assembled.
Identifier: GO:0033178
Parent terms: is a membrane protein complex; part of proton-transporting two-sector ATPase complex
Child terms with annotated genes: proton-transporting V-type ATPase, V1 domain (14)
Aspect: cellular component
Evidence codes: IEA electronic annotation

Genes annotated directly (2):
- Atp6v1e1 (ATPase H+ transporting V1 subunit E1): part of, IEA
- Atp6v1e2 (ATPase H+ transporting V1 subunit E2): part of, IEA

Further genes annotated to more specific terms (12):
- Atp6v1a (ATPase H+ transporting V1 subunit A)
- Atp6v1g3 (ATPase H+ transporting V1 subunit G3)
- Atp6v1g1 (ATPase H+ transporting V1 subunit G1)
- Atp6v1f (ATPase H+ transporting V1 subunit F)
- Atp6v1g2 (ATPase H+ transporting V1 subunit G2)
- Atp6v1h (ATPase H+ transporting V1 subunit H)
- Atp6v1c1 (ATPase H+ transporting V1 subunit C1)
- Atp6v1b1 (ATPase H+ transporting V1 subunit B1)
- Atp6v1b2 (ATPase H+ transporting V1 subunit B2)
- Ang (angiogenin)
- ENSRNOG00000065235
- Atp6v1c2 (ATPase H+ transporting V1 subunit C2)
